NSC-632536
Homo sapiens, DGIdb

Targets (8):
- ALOX15B (arachidonate 15-lipoxygenase type B): DTC
- BAZ2B (bromodomain adjacent to zinc finger domain 2B): DTC
- GFER (growth factor, augmenter of liver regeneration): DTC
- KDM4A (lysine demethylase 4A): DTC
- KMT2A (lysine methyltransferase 2A): DTC
- MAPT (microtubule associated protein tau): DTC
- MEN1 (menin 1): DTC
- RAD52 (RAD52 DNA repair protein): DTC
